Organism: Xenopus laevis
Source: Alliance of Genome Resources disease annotations
Evidence codes: IEA electronic annotation

Associated genes (2):
- myt1l.S (myelin transcription factor 1 like S homeolog): implicated via orthology, IEA based on MYT1L (Hsa)
- myt1l.L (myelin transcription factor 1 like L homeolog): implicated via orthology, IEA based on MYT1L (Hsa)

Disease: autosomal dominant intellectual developmental disorder 39
An autosomal dominant intellectual developmental disorder that has material basis in an autosomal dominant heterozygous mutation in the MYT1L gene on chromosome 2p25.3.
Identifier: DOID:0070069
Synonyms: autosomal dominant mental retardation 39; autosomal dominant mental retardation 39, and obesity; autosomal dominant non-syndromic intellectual disability 39; INTELLECTUAL DISABILITY, AUTOSOMAL DOMINANT 39; MRD39; MYT1L-RELATED CONDITION
Parent terms: is a autosomal dominant intellectual developmental disorder
